Organism: Mus musculus
Source: Rat Genome Database disease ontology annotations
Evidence codes: IMP mutant phenotype

Genes annotated directly (2):
- Tlr4 (toll-like receptor 4): IMP PMID:11884755
- Il1r1 (interleukin 1 receptor, type I): IMP PMID:19168746

Disease: Ocular Onchocerciasis
Filarial infection of the eyes transmitted from person to person by bites of Onchocerca volvulus-infected black flies. The microfilariae of Onchocerca are thus deposited beneath the skin. They migrate through various tissues including the eye. Those persons infected have impaired vision and up to 20% are blind. The incidence of eye lesions has been reported to be as high as 30% in Central America and parts of Africa.
Identifier: DOID:9007599
Synonyms: Ocular Onchocerciases; River Blindness
Parent terms: is a onchocerciasis; is a Parasitic Eye Infections
